# MET receptor recycling

Organism: Rattus norvegicus
Source: Reactome, Enrichment Map gene sets
Note: members projected from human orthologs

Genes (10):
Met, Hgf, Rab4b, Grb2, Arf6, Gab1, Gga3, Rab4a, Crkl, Crk

Identifier: R-RNO-8875656.1
